Abnormal Fourth Pharyngeal Arch Artery Morphology MP:0006354
Mus musculus, Enrichr library MGI Mammalian Phenotype Level 4 2024

Set type: genes associated with a phenotype
Resource: http://www.informatics.jax.org/

Genes (16):
Pax9 Plxnd1 Chd7 Ednra Tbx1 Edn1 Foxc1 Vegfa Gbx2 Ltbp1 Foxc2 Nrp1 Smad7 Ece1 Mrtfb Kat6a
